Organism: Homo sapiens
Source: Harmonizome dataset Pathway Commons Protein-Protein Interactions
Set type: interacting protein
Association: protein-protein associations from low-throughput or high-throughput protein-protein interaction data
Measurement: association by data aggregation

Genes (45):
PICALM, SNAPIN, AP2A2, BAG2, AP1M1, CLTA, M6PR, RAB5C, AP3S1, SNX9, CPD, TBC1D8B, VAMP8, TFRC, CTSZ, PIK3C2A, AP4B1, TPD52L1, VAMP2, TXNDC5, BLOC1S1, NECAP1, GAK, VAMP7, HIP1R,
AP4E1, SNX5, IGF2R, AP1B1, SORT1, GNS, AP1S3, AP1S2, TGOLN2, ARRB1, AP1G1, DNASE2, AP1S1, TPD52, AP1M2, YIPF6, SNX2, CLTC, AP3B1, OCRL

Gene set: DNAJC6
DnaJ (Hsp40) homolog, subfamily C, member 6. DNAJC6 belongs to the evolutionarily conserved DNAJ/HSP40 family of proteins, which regulate molecular chaperone activity by stimulating ATPase activity. DNAJ proteins may have up to 3 distinct domains: a conserved 70-amino acid J domain, usually at the N terminus, a glycine/phenylalanine (G/F)-rich region, and a cysteine-rich domain containing 4 motifs resembling a zinc finger domain (Ohtsuka and Hata, 2000 [PubMed 11147971]).[supplied by OMIM, Mar 2008] (NCBI Entrez Gene Database, 9829)
Link: http://www.ncbi.nlm.nih.gov/gene/9829
